Organism: Macaca mulatta
Source: Gene Ontology annotations
Aspect: molecular function
Evidence codes: IBA biological aspect of ancestor

Genes annotated directly (1):
- PMCH (pro-melanin concentrating hormone): enables, IBA

GO term: type 1 melanin-concentrating hormone receptor binding
Binding to a type 1 melanin-concentrating hormone receptor.
Identifier: GO:0031777
Parent terms: is a melanin-concentrating hormone receptor binding
